# absent digestive secretion

Organism: Mus musculus
Source: Mouse Genome Informatics, Mammalian Phenotype annotations of single-gene genotypes

failure to produce and/or release a physiologically active substance (usually but not exclusively in liquid form) from a cell or a gland of the digestive system

Genes whose perturbation gives this phenotype (1):
- Slc26a9 (solute carrier family 26, member 9): Slc26a9<tm1Sole>/Slc26a9<tm1Sole> PMID:19004773

Identifier: MP:0000507
Synonyms: absence of digestive secretion
Parent terms: is a abnormal digestive secretion
